Structure: larval cardial cell
Species: Drosophila melanogaster
Database: Alliance of Genome Resources curated wild-type expression
Description: Cell that is part of the wall of the dorsal vessel of the late embryo or larva. It connects to a contralateral partner cardial cell dorsally and ventrally, via adhesive junctional domains, leaving a medial lumen (Medioni et al., 2008; Lehmacher et al., 2012). There are 104 of these cells per dorsal vessel (Lehmacher et al., 2012).
Identifier: FBbt:00007320
Synonyms: embryonic/larval cardial cell; embryonic/larval cardiomyocyte
Parent terms: is a cardial cell; part of embryonic/larval dorsal vessel
Child terms with annotated genes: larval ostial cell (1)

Genes expressed here (17):
- loh (lonely heart): (embryonic stage 17, immunohistochemistry) PMID:23874219
- vkg (viking): (embryonic stage 17, in situ reporter) PMID:23874219
- Hand (hand): (embryonic stage 14, in situ reporter) PMID:16455308; (embryonic stage 17(iii), in situ reporter) PMID:23026211; 23 more
- crp (cropped): (third instar larval stage, RNA in situ) PMID:25888431
- prc (pericardin): (embryonic stage 15, immunohistochemistry) PMID:12223408; (embryonic stage 17, immunohistochemistry) PMID:23874219; 4 more
- rau (rau): (embryonic stage 17, RNA in situ) PMID:22814603; (embryonic stage 16, RNA in situ) PMID:22814603
- jumu (jumeau): (larval stage, immunohistochemistry) PMID:28350299
- CG5080 (uncharacterized protein): (embryonic stage 16, RNA in situ) PMID:22378636
- unc-5 (unc-5): (embryonic stage 16, immunohistochemistry) PMID:21094637; (embryonic stage 15, immunohistochemistry) PMID:21094637; 1 more
- tup (tailup): (adult stage, in situ reporter) PMID:36546531; (third instar larval stage, in situ reporter) PMID:36546531; 2 more
- Antp (Antennapedia): (embryonic stage 16, in situ reporter) PMID:26150488; (embryonic stage 17, in situ reporter) PMID:26150488
- abd-A (abdominal A): (embryonic stage 16, immunohistochemistry) PMID:12397110; (embryonic stage 16, RNA in situ) PMID:12397110
- phu (phurba tashi): (embryonic stage 16, RNA in situ) PMID:22814603; (embryonic stage 17, RNA in situ) PMID:22814603
- Traf4 (TNF-receptor-associated factor 4): (embryonic stage 16, RNA in situ) PMID:22814603; (embryonic stage 17, RNA in situ) PMID:22814603
- Mef2 (Myocyte enhancer factor 2): (third instar larval stage, immunohistochemistry) PMID:11677052
- tin (tinman): (embryonic stage 13, immunohistochemistry) PMID:11493541; (third instar larval stage, immunohistochemistry) PMID:18060846; 11 more
- Tg (Transglutaminase): (embryonic stage 16, in situ reporter) PMID:18627097
